Organism: Homo sapiens
Source: Harmonizome dataset TISSUES Text-mining Tissue Protein Expression Evidence Scores
Set type: tissue
Association: protein-tissue associations from automated text-mining of biomedical literature
Measurement: association by text-mining

Genes (335):
CHAT, NGF, ACHE, NGFR, PVALB, GAL, SLC18A3, FOS, BDNF, GNRH1, HCRT, CALB1, GAD2, BCHE, TH, NTF3, NPY, NTS, PEBP1, CALB2, TAC1, DBH, SST, NPS, CRH,
CHRNA4, NTF4, GAD1, PTGDS, TECTA, LHX8, SLC17A6, CA4, CHRM1, NTRK1, CNTF, PSEN1, SDF4, MAPT, TRH, ZCCHC12, HTR1A, ESR1, POMC, PORCN, OPRM1, GALR2, CA13, PMEL, PNMT,
CCK, PENK, GALR1, CHRM2, SAMD1, GALR3, APP, GDF2, OXT, ADORA1, APOE, RELN, PDYN, RBFOX3, CRHR1, MEA1, GDNF, GPR62, AVP, RLN3, NRSN2, ESR2, NKX2-1, GRIA1, DRD2,
GFAP, FAM193A, ADORA2A, BCS1L, LHX6, DECR1, TACR3, NVL, FGF2, SYP, GPR82, OXTR, DLX1, NPFF, LSAMP, NPFFR2, NES, GPR63, GNB4, ITPR2, GPR61, SLC17A8, VAX1, SLC17A7, SCGN,
SORT1, NTSR2, GLG1, GRIA4, PTPRF, GAP43, CTXN2, INSRR, NTSR1, BACE1, CORT, LGI2, ADCYAP1, CDC37L1, GABBR1, OLIG2, PTBP1, GPR101, CYP19A1, SULT4A1, MAP2, GCSAM, GLS, PRL, CHST3,
MNX1, KCNB2, GLB1, SMUG1, NTRK2, SRPX2, JUN, TANC1, CA1, MAOB, IAPP, SLC5A7, CREB1, CINP, IGKV1-17, GPR79P, DPYSL2, TRHDE, GLS2, LGI4, PSEN2, HCRTR1, CA3, GHRH, TACR1,
GPHN, PRIMA1, TSPO, NR3C1, GALP, LHB, GBX1, FOSB, GRM7, SHH, SEMA3C, ENO2, PNOC, PRIM1, AR, FGF1, ADRA2A, GPER1, GPR78, NTN1, GPR45, PSENEN, CNR1, NPFFR1, MARCHF7,
LGI3, AVPR1A, VCX, PLB1, VCX2, RAP1GDS1, VCX3B, TAC3, CAPS, DYNLRB1, VCX3A, UTS2B, SLC29A1, HCN1, AGT, CALCA, STX8, SLC6A1, OPRL1, OXGR1, DLX5, EIF4G2, GET4, NPC1, TTC34,
MCHR2, ARVCF, SERPINE2, VIP, ARX, C1QTNF5, TPH1, TFRC, XPNPEP1, PRLHR, SATB1, PRNP, GYPE, ADRA2C, GSK3B, OLIG1, CSPG5, NLGN2, LHX5, DLAT, DNPH1, HTN3, TACR2, SLC6A2, SEMA3E,
CLEC3B, GABRB3, SCRT1, PGLYRP3, LEMD3, EHHADH, STAB2, ATP6V0C, PHLPP1, CHRM3, LHX1, SYPL1, MSH4, NEU1, CYP46A1, NHLRC1, NUCB2, DNMT3L, SIVA1, NPSR1, NDEL1, DLST, EGR1, UCN3, RHOD,
LARGE2, OR3A1, AKR7A2, ABCD1, SNCA, PRLH, GBE1, PLLP, TRPC7, PTDSS2, SLURP1, RAB3D, PALLD, SIX2, SLC6A15, DHX9, MAOA, THUMPD1, CELSR3, SPTA1, LPP, HTR3A, LSS, SNCB, NOL3,
PTK7, GRIN2D, RANBP1, KCNJ9, GLRA2, NOS1, ADRA1B, PLCB4, PMCH, GRIA3, PCDH11Y, KLHL27, KCNK9, FKTN, PCDH11X, GRK2, YWHAQ, KISS1, KLK15, AP1M2, SIX3, SNCG, CAMK2G, DNM1, TBR1,
AACS, AP2M1, NRGN, KISS1R, FDX1, CRHR2, CYCS, SLC1A2, CGA, PTH2, HSD11B2, PRLR, PSAP, REST, CHRFAM7A, RXFP3, EDN2, SSTR1, SCG5, NMU, RASGRF1, PHGDH, SIX1, ADNP, ABAT,
B4GALNT2, LMNB1, GAN, GRM1, NCOA1, SULT1A4, CRAT, REG1A, FXYD1, CNTFR

Set: basal forebrain
The basal forebrain is a term for a group of structures that lie near the bottom of the front of the brain, including the nucleus basalis, diagonal band, medial septum and substantia innominata. These structures are important in the production of a brain chemical called acetylcholine, which is then distributed widely throughout the brain. (BRENDA Tissue and Enzyme Source Ontology, BTO_0002444)
